cellular macromolecule catabolic process (GO:0044265)
Caenorhabditis elegans, WormEnrichr library Coexpression Predicted GO Biological Process 2018

Set type: genes predicted for the term from their co-expression with genes already linked to it

Genes (200):
abcf-3, acl-11, acl-6, acly-1, acly-2, agef-1, algn-8, alkb-8, apc-1, apc-17, app-1, aspm-1, atad-3, atl-1, C17G10.1, cand-1, catp-6, cdc-48.2, cdk-11.1, ced-7, clh-6, clk-2, cmtr-1, cogc-1, cogc-3,
coh-4, coq-8, cpsf-1, cra-1, cua-1, czw-1, ddb-1, ddl-3, dhc-1, disl-2, dna-2, drh-3, drp-1, dyci-1, ears-1, eat-3, eel-1, egl-45, ego-1, ego-2, elpc-1, erfa-3, F11F1.1, F25G6.9, F26F2.7,
F44E7.4, F46F11.1, F52C6.3, fars-1, fbf-2, fln-1, fzo-1, gcn-1, gcn-2, gex-3, glp-1, gmps-1, golg-2, gop-1, gsy-1, haf-3, him-1, hira-1, hmgr-1, hrde-1, hsp-60, htp-3, iars-1, iars-2, ints-1,
ints-2, K02F3.12, K05C4.5, K10C3.5, K12D12.5, klp-19, lars-1, lars-2, let-363, letm-1, lpd-3, marc-6, mars-1, met-2, mlst-8, mogs-1, mre-11, mrp-7, msh-2, msh-5, msh-6, mtm-1, mut-14, mut-7, nmy-2,
nol-6, npp-10, npp-14, npp-15, npp-21, npp-3, npp-6, npp-9, nprt-1, nrde-2, nsun-2, nuo-5, ocrl-1, pad-1, par-4, parg-1, parn-1, phka-1, pifk-1A, pms-2, pold-1, pole-1, polq-1, ppgn-1, pph-5,
ppk-3, prde-1, prg-1, prmt-5, psme-4, puf-12, qars-1, qns-1, R05D3.12, R06F6.8, rad-50, rbd-1, rde-1, rha-2, rme-8, rod-1, rpn-1, rpn-2, rpn-5, rrf-3, rtel-1, sart-3, sdha-2, sep-1, skih-2,
smc-4, smg-1, smg-3, smgl-1, spd-5, spg-7, sqv-6, T04A8.7, T05H10.1, tag-151, tars-1, tat-3, tbc-9, tbcd-1, tftc-1, thoc-1, toe-1, top-3B, tpp-2, tra-2, trpp-8, trr-1, ttc-7, tufm-2, uba-1,
ubr-1, ufd-3, uso-1, usp28, vars-1, vha-7, vps-11, vps-13D, vps-16, vps-18, vps-35, vps-54, wrn-1, xpd-1, xpo-3, Y119D3B.14, Y45F10D.7, Y48C3A.20, Y53C12B.1, Y54E10A.11, Y54E10A.6, Y54E2A.4, Y92H12BL.1, znfx-1, zyg-9
